Organism: Homo sapiens
Source: Enrichr library Rummagene signatures
Set type: gene sets mined from supplementary tables of open-access papers
Resource: https://rummagene.com/

Labelled up (1313):
AADAC AAK1 ABCA1 ABCA7 ABCA8 ABCA9 ABCC2 ABCD3 ABCE1 ABHD17C ABHD4 ABI3BP ABR ACAD10 ACAP3 ACSS1 ACVR1 ADAM12 ADAM8 ADAMTS10 ADAMTS3 ADAMTS6 ADAMTSL4 ADAP2 ADGB
ADGRB1 ADGRE1 ADGRF4 ADGRG1 ADGRL4 ADGRV1 ADHFE1 ADI1 ADORA2B ADPRM ADRA1B ADTRP AEBP1 AFAP1L2 AFF1 AFM AFP AGL AGPAT2 AGRN AGT AHNAK2 AHR AIFM2 AIFM3
AIM2 AK5 AKAP3 AKAP4 AKAP5 AKR1B10 AKR1B15 AKT1S1 ALB ALDOA ALLC ALOX5 ALOX5AP ALPK1 AMPD3 AMZ1 ANGPTL1 ANGPTL4 ANKFN1 ANKRD42 ANKS1B ANPEP ANXA1 ANXA10 ANXA2
ANXA2P2 ANXA9 AOC3 APH1B APOBEC3B APOBEC3D APOBEC3F APOBEC3G APOBEC3H APOC1 APOH APOL1 APOL2 APOL3 APOL4 APOL6 AQP3 ARHGAP18 ARHGAP20 ARHGAP6 ARHGEF3 ARL14 ARL4C ARL6IP5 ARNT2
ASB5 ASIC2 ASMT ASPH ASPHD1 ATG2B ATM ATOSA ATP1B2 ATP2A1 ATP5PB ATP6V1G3 ATP8B3 ATP8B4 ATRNL1 ATXN7L1 AVIL AVPR1A B3GALT1 BAAT BAMBI BARHL1 BAZ2B BBC3 BCAM
BCL10 BCL2L10 BCL6 BCO2 BDH1 BECN1 BFSP1 BHLHE40 BHLHE41 BIN2 BIRC3 BMAL1 BMF BMP8A BMP8B BPNT1 C1D C1QA C1QTNF6 C1QTNF7 C1S C3AR1 C5AR1 C8orf44-SGK3 CA13
CA9 CAB39L CABCOCO1 CACNA1G CACNA1I CACNB2 CADM2 CADPS2 CALHM5 CAMK2D CAMK2N1 CAMSAP2 CAND2 CAPN1 CAPN15 CARD14 CARD6 CARD9 CARF CASKIN1 CASP1 CASP2 CATSPER1 CAV1 CAV2
CAVIN1 CBLN2 CBR3 CBR4 CCBE1 CCDC116 CCDC178 CCDC186 CCDC34 CCDC85A CCL26 CCN4 CCT5 CCT6B CD109 CD1D CD22 CD302 CD33 CD36 CD44 CD52 CD55 CD59 CD69
CD70 CDC42BPA CDC42EP5 CDH10 CDH15 CDH6 CDH9 CDK10 CDON CDYL2 CEACAM1 CEACAM5 CEACAM6 CEACAM7 CEMIP CEP128 CES3 CFAP161 CFAP43 CFAP44 CFAP53 CFAP68 CFAP70 CFB CFHR1
CFHR2 CFI CGREF1 CHODL CHRNA10 CHST2 CHST5 CHST6 CILK1 CISD1 CLCF1 CLDN22 CLDN4 CLIC3 CLK4 CLPTM1 CLRN3 CLSTN3 CMTM1 CMTM2 CNBD2 CNIH3 CNKSR2 CNNM2 CNTNAP5
COBLL1 COCH COL12A1 COL1A2 COL20A1 COL24A1 COL4A6 COL6A1 COL6A2 COLEC12 COMMD6 COP1 COPZ2 COQ10B COX6A2 CP CPB1 CPEB1 CPLX3 CPM CRB1 CREB3L3 CRELD1 CRELD2 CRH
CRTC1 CRYGC CRYZ CSDC2 CSF1 CSF2RA CSNK1G3 CTSA CTSO CTSS CUL1 CUX1 CX3CL1 CXCL1 CXCL11 CXCL12 CXCL2 CXCL3 CYB561 CYB5D2 CYB5R3 CYBRD1 CYP19A1 CYP1A1 CYP1B1
CYP20A1 CYP3A5 CYP4V2 CYP4X1 DAB2 DAPK1 DDIT3 DDO DDX4 DENND3 DENND4C DEPDC7 DEPTOR DES DGKE DGKG DHDH DHRS2 DHRS9 DHX34 DIO2 DIRAS1 DKK1 DMGDH DMKN
DMRTA1 DMTN DNAAF11 DNAAF6 DNAH14 DNAI4 DNAI7 DNAJC14 DNAJC3 DNMBP DOCK11 DOCK2 DOCK3 DOCK4 DOCK5 DOK3 DRC1 DRD4 DTNA DTX1 DUSP2 DYNLRB2 EBF1 EDEM3 EEF1A2
EFEMP1 EFHB EGF EGLN3 ELAPOR1 ELF4 ELFN2 ELL2 ELMO1 ELN EMP1 EN1 ENPP1 ENPP2 ENPP6 EPAS1 EPB41L2 EPB41L3 EPCAM EPDR1 EPHA5 EPHX2 EPHX4 ERAP1 EREG
ERICH3 ERICH5 ERMAP ERO1B ERP27 F2RL2 FAM110B FAM124B FAM167A FAM43B FAP FBN2 FBXO15 FBXO28 FBXO44 FBXW10 FBXW10B FBXW2 FCRLB FERMT3 FEZ1 FGF13 FGF14 FHDC1 FICD
FIGN FLCN FLNA FLT1 FLVCR2 FMO4 FOSL1 FOSL2 FOXQ1 FRMD4A FRMD8 FRMD8P1 FRY FRZB FST FYB2 FZD8 GAB1 GAB3 GABARAPL1 GABARAPL3 GABRB3 GALNT13 GARIN1B GAS7
GATA2 GBF1 GBGT1 GBP1 GBP2 GBP3 GEM GFUS GLDC GLIS1 GLRX GMPPA GNAL GPAT3 GPNMB GPR183 GPR68 GPRC5A GPRC5B GPRC5C GPX3 GREB1 GREB1L GREM1 GREM2
GRID1 GRIK2 GRK3 GRM8 GRTP1 GSDME GSTO2 GTF2IRD2 GTF2IRD2B H2AC4 H2AC8 H2BC26 HAPLN1 HAS2 HBG1 HBG2 HECW2 HERC6 HEXIM1 HGFAC HHIPL2 HIP1 HLA-DMB HLF HNMT
HOOK1 HOXA10 HOXD10 HOXD11 HPN HPSE HPX HRH1 HS2ST1 HS3ST3B1 HS3ST5 HSCB HSD17B2 HSD3B7 HSDL1 HSDL2 HSPA12A HSPA5 HSPB3 HSPB7 HSPB8 HTATIP2 HTR2B HTR7 HYCC1
HYDIN HYOU1 ICAM1 ICE2 IFI27 IFI27L1 IFI27L2 IFIT2 IFIT3 IFNAR1 IFNE IGF1R IGFBP3 IGSF11 IKBKE IL10RB IL13 IL13RA1 IL13RA2 IL15RA IL16 IL1A IL1B IL1R1 IL1R2
IL1RAP IL1RAPL1 IL22RA1 IL2RB IL34 IL5 IL6R IL6ST IL7R INKA1 INPP1 INSL3 INSRR IPMK IQCH IQCN IQSEC2 IQSEC3 IRX3 ISG20 ITGA11 ITGA2 ITGA3 ITGA4 ITGA8
ITGAL ITGB8 ITGBL1 JADE2 JAG1 JAK3 JAKMIP2 JUP KBTBD8 KCND1 KCND2 KCNJ12 KCNJ15 KCNJ18 KCNMA1 KCNN4 KIAA0513 KIAA0825 KIF3B KIF9 KIRREL2 KITLG KLF11 KLF4 KLHDC9
KLHL3 KLHL5 KLHL7 KLK8 KLKB1 KNDC1 KRABD5 KRT19 L1CAM L1TD1 L3HYPDH L3MBTL1 LAMA1 LAMA2 LAMA3 LAMA4 LAMB3 LAT2 LBX1 LCP1 LDAF1 LDOC1 LEFTY1 LGALS3 LGALS8
LGR6 LHX6 LITAF LMF1 LMNA LMO1 LNPEP LONRF3 LPAR1 LPL LRFN5 LRP1 LRP10 LRP1B LRP2BP LRRC15 LRRC2 LRRC32 LRRC37A LRRC37A2 LRRC37A3 LRRC37B LRRC43 LRRC4C LRRC8E
LRRN3 LTBP2 LTK LUM LURAP1L LUZP2 LY6K LY96 LYSMD3 MADCAM1 MAGEA1 MAGEA10 MAGEA11 MAGEA12 MAGEA2 MAGEA2B MAGEA3 MAGEA4 MAGEA6 MAGEA8 MAGEA9 MAGEA9B MAGEB1 MAGEB2 MAGEB4
MAGEB6 MAGEB6B MALL MAN2A1 MAOB MAP3K7CL MAP3K8 MAP4K3 MAP7D2 MAPK10 MAPT MARCHF1 MARCHF3 MATN3 MB MB21D2 MBD5 MBD6 MBNL1 MBOAT4 MBOAT7 MCF2L MCTP1 MDFIC ME1
MECOM MEF2C MEGF6 MEIS2 MET MFSD8 MGAT4C MGLL MICA MICALL2 MICB MIGA1 MIPOL1 MKNK1 MLH3 MLKL MLXIP MMP1 MMP10 MMP17 MMP2 MMP3 MN1 MON1B MORN5
MOSPD1 MOV10L1 MOXD1 MPHOSPH8 MR1 MRAP2 MRC2 MROH6 MRRF MSANTD1 MSMO1 MSN MT1X MT2A MTTP MTUS2 MUC13 MUC20 MX1 MX2 MYH2 MYH8 MYH9 MYLK MYO15A
MYO18B MYO1B MYO1D MYO1E MYO5A MYO5B MYOF MYOM2 MYPN MYRFL NAA38 NALCN NAP1L2 NAP1L3 NCALD NCOA7 NDRG1 NDRG2 NDST3 NECAB1 NECAP2 NEFL NEK11 NEU4 NEURL1
NEURL3 NEUROD2 NFKB2 NGEF NIBAN1 NKD2 NLGN1 NLRC5 NMI NMNAT1 NMU NOD2 NOLC1 NOTCH1 NOTCH2 NOVA1 NPAS2 NPC2 NPEPL1 NPW NPY NPY1R NQO1 NR0B1 NR1D1
NR2F2 NR3C1 NRP1 NRXN3 NT5E NTF4 NTN4 NTNG2 NUCB2 NUDT10 NUDT11 NUP62CL NUP98 NUTM1 OAS1 OAS3 OAZ3 OLAH OPHN1 OPLAH OSBPL10 OSBPL3 OSBPL7 OSMR OTUB2
OTULINL OVOL1 P2RX7 P4HTM PABPC5 PAH PALM2AKAP2 PAM PANX2 PAPSS2 PAQR5 PAQR9 PARD6G PARP11 PARP8 PASD1 PBLD PCBP3 PCDH11X PCDH11Y PCDH7 PCDH9 PCDHB5 PCDHB6 PCED1B
PCOLCE2 PCSK5 PCSK6 PDE11A PDE4D PDE4DIP PDE6H PDIA2 PDIA4 PDLIM5 PDZD2 PDZD7 PDZK1 PDZK1P1 PEG10 PENK PFDN4 PGBD5 PGPEP1 PHC3 PHEX PHF11 PHF20L1 PHKA1 PHLDA2
PHOX2A PID1 PIK3R1 PITPNC1 PKIB PKN2 PKP3 PLA2G4A PLAAT1 PLAAT3 PLAG1 PLAGL1 PLAT PLAU PLCD3 PLCD4 PLCG2 PLCZ1 PLD1 PLD3 PLEKHG1 PLEKHH2 PLIN2 PLN PLPP1
PLPP2 PLPPR2 PLPPR4 PLXNA2 PLXNB3 PLXNC1 PNLIP PNOC PNPLA3 PODNL1 POM121 POM121B POM121C PON2 POSTN PPARG PPFIBP1 PPID PPP1R16B PPP1R36 PPP2R5A PPP3R1 PPP4R4 PPP6C PRDM1
PRDM15 PREPL PRG2 PRKAG1 PRKAR2A PRKCZ PRNP PRR15 PRR16 PRRX1 PRSS23 PRUNE2 PSAT1 PSCA PSD4 PSG1 PSG3 PSG4 PSG6 PSG7 PSG8 PSG9 PSMB8 PSMB9 PTAFR
PTCHD1 PTGER2 PTGES PTGR1 PTGR2 PTGS1 PTPRB PTPRH PTPRN PTPRR PTPRZ1 PTX3 PWWP3B PYGM QPCT QRFPR QSOX2 RAB12 RAB14 RAB39B RABGAP1L RAC2 RAD9B RAP1GAP RAPGEF4
RASAL2 RASGRP3 RASL10A RASL11A RASSF5 RASSF6 RASSF8 RBKS RBM11 RBMXL2 RBP7 RCOR3 RDH12 RDH13 REXO2 RFX2 RGL3 RGS11 RGS20 RGS9 RHAG RHBDF1 RHOT1 RICTOR RILP
RIN1 RIPOR2 RIPOR3 RIT2 RNF148 RNF207 RNF213 RNF217 RNF32 RNLS ROPN1L RORB RPGRIP1 RPS3A RSPH1 RSPH10B RSPH10B2 RSPO3 RTN1 RUBCNL RUNX1 RUNX2 S100A10 S100A11 S100A14
S100A16 S100A3 S100A4 S100A6 S1PR1 S1PR5 SAG SALL4 SAMD9L SAMSN1 SASH1 SAT1 SBNO1 SCG2 SCG5 SCN2A SCN3A SCP2 SDC4 SDSL SEC14L2 SEC24C SEC24D SECTM1 SEL1L
SELENOI SELENOP SENP8 SEPTIN5 SERINC5 SERPINB2 SERPINB7 SERPINB8 SERPINE2 SETDB2 SETX SEZ6L2 SFRP4 SFXN3 SGK1 SGK3 SGSM1 SH2D2A SH3BGRL SH3BGRL3 SH3KBP1 SH3RF1 SHC4 SHISA3 SHISAL1
SHTN1 SIAE SIGLEC6 SKAP2 SLAIN2 SLC10A7 SLC11A1 SLC12A5 SLC12A7 SLC12A8 SLC16A3 SLC16A6 SLC18B1 SLC1A4 SLC22A15 SLC22A4 SLC22A5 SLC23A3 SLC25A20 SLC25A27 SLC27A2 SLC27A6 SLC2A13 SLC2A14 SLC2A3
SLC30A1 SLC30A3 SLC35F3 SLC37A1 SLC43A2 SLC4A3 SLC50A1 SLC67A1 SLC6A13 SLC7A11 SLC7A7 SLC9A9 SLCO1A2 SLCO1C1 SLCO2B1 SLFN11 SLFN13 SLFN5 SLITRK5 SLITRK6 SMAD3 SMAP2 SMARCC2 SMPD1 SMPDL3A
SMPX SNAI2 SNPH SNURF SNX10 SNX33 SOX13 SOX3 SOX5 SP100 SPAG6 SPARC SPATA20 SPATA4 SPDYA SPEF1 SPOCD1 SPP1 SPRED1 SPTBN5 SRPX2 SSMEM1 ST3GAL5 ST8SIA5 STAM2
STAT3 STC2 STEAP1 STEAP1B STEAP2 STEAP3 STK10 STK31 STRIP2 STX7 STXBP6 SUCNR1 SUPT6H SVEP1 SYNE3 SYNJ1 SYNJ2 SYNM SYNPO SYNRG SYT14 SYT3 SYT4 SYT9 SYTL2
TAC1 TAFA2 TAFA3 TANGO2 TAOK3 TAP1 TAS2R60 TBC1D32 TBXAS1 TCAIM TCEA3 TCEANC2 TCF12 TCHH TDO2 TDRD9 TEC TEX15 TFAP2B TFAP2C TGFBI THSD7A TIGD4 TINCR TLR1
TLR2 TLR3 TLR4 TLR6 TM4SF19 TMCO4 TMED5 TMEM106B TMEM130 TMEM131L TMEM144 TMEM156 TMEM158 TMEM184C TMEM192 TMEM259 TMEM50B TMEM59L TMEM74B TMEM89 TMPRSS15 TMTC1 TNFAIP2 TNFAIP3 TNFAIP6
TNFRSF11B TNFRSF14 TNFRSF9 TNFSF18 TNFSF4 TNIK TNKS TNNI3 TNNT1 TNS1 TNXA TNXB TOR4A TPBG TPD52L1 TPO TPP1 TPRG1L TRAF3IP2 TRAM2 TRANK1 TRIM2 TRIM46 TRIM47 TRIM52
TRIM54 TRIM55 TRIM58 TRIM6 TRIM9 TRIO TRMT9B TRPM2 TRPM3 TRPS1 TSC22D1 TSPAN6 TSPYL2 TTF1 TUBA4A TWIST2 TXK TXNL4B UAP1L1 UBASH3B UBD UBE2I UBQLNL UBR1 UEVLD
UGP2 UGT1A10 UGT1A6 UGT1A7 UGT1A8 UGT1A9 UGT2B10 UGT2B11 UGT2B15 UGT2B17 UGT2B28 UGT2B4 UGT2B7 ULBP1 ULBP2 ULBP3 ULK4 UPP1 UQCRB UTP25 UTRN UTS2 VAMP5 VAMP8 VAV2
VDR VGLL3 VMP1 VPS13C VWA1 VWA5A VXN WDR72 WFDC1 WFIKKN1 WNK4 WNT5A WNT6 WTAP XBP1 XIRP2 XKR6 XRCC3 YBX3 YWHAB ZBTB1 ZBTB38 ZBTB40 ZC2HC1C ZC3H3
ZC3H8 ZDHHC15 ZDHHC2 ZFP36 ZFPM1 ZFYVE28 ZNF365 ZNF385A ZNF467 ZNF582 ZNF880 ZNFX1 ZSWIM8

Gene list: PMC3668636-cddis201384x7.xls-up-regulated Genes SK-N-AS-Unnamed 5
Study: PMC3668636
